Set: PMC3412851-pone.0042377.s001.xls-109T Vs 109N up-Unnamed 22
Species: Homo sapiens
Database: Enrichr library Rummagene signatures
Study: PMC3412851
Set type: gene sets mined from supplementary tables of open-access papers
Resource: https://rummagene.com/

Labelled up (255):
ACAA2, ADAMTS2, ADAMTS6, ADCY5, ADK, AGAP1, AGO4, AGPAT4, AGPS, AKT3, ALS2, ANKRD44, ANXA2, ANXA2P2, ASH1L, ATF7IP, ATG10, ATG12, ATP6V1G3, ATP7B, ATRIP, BANK1, BIRC5, BTBD2, BTBD8,
C1RL, C8orf44-SGK3, CA6, CARNMT1, CASP12, CCDC50, CCL15, CCL23, CCR6, CDC50B, CEP295, CEP43, CFAP61, CFLAR, CHD6, CHKA, CLEC4A, CNP, COXFA4L2, CRIM1, CTSO, DENND3, DIPK1B, DMD, DOLK,
DTX2, DUSP4, DYRK2, ENO1, ENOPH1, EPB41L4A, EPS15L1, ERGIC3, EXOC4, EXOC6B, EYA2, FAM156A, FAM156B, FBLN2, FBXL13, FKBP5, FOXN3, FRK, FRMPD4, FUBP3, GAB1, GALNT15, GGNBP2, GLRX5, GLS,
GMDS, GON4L, GPBP1L1, GPHN, GPR157, GUCY1A1, H2AC18, H2AC19, H2AJ, HELZ, HIKESHI, HILPDA, HINT1, HNRNPDL, HOXB2, HSF2BP, IBA57, IFT172, IL17RA, INTS6, IPO13, IRF2BP2, ITPRIPL2, ITSN2, JPH3,
KCNQ3, KMT2C, KPTN, LAGE3, LAMA5, LCAT, LDB2, LRRC37A, LRRC37A2, LRRC37A3, LRRC37B, LST1, LYST, MAPK14, MAPRE2, MET, MFAP3, MIGA1, MINK1, MMP24, MR1, MSH6, MTFP1, MTHFD1, NAPA,
NCR3, NEK7, NFIB, NIM1K, NMT2, NR4A3, NRXN3, NSMCE2, NTN4, NUP153, NYX, OIT3, OSBPL9, PAM, PCGF3, PCSK5, PDCD4, PDIA5, PEAK1, PITPNB, PLXNA2, PLXNC1, PRKAG2, PRKCH, PRLR,
PRRC2C, PRSS1, PRSS2, PRSS3, PRSS3P2, PRSS57, PSIP1, PSMB7, PSMB8, PSMD14, PSMD5, PTP4A1, PTPRC, PTPRM, PTPRN2, RAB10, RABL2A, RABL2B, RAD51B, RBPMS, RCC1, RNASEH1, RNF11, RNF13, RNF32,
RPL37A, RPL37AP8, RPP38, RUNX1T1, SATB2, SCML2, SCUBE3, SDCCAG8, SEC14L1, SEC14L2, SEC24D, SF1, SFMBT2, SGK3, SHMT2, SLC15A3, SLC16A4, SLC22A5, SLC25A21, SLC2A14, SLC2A3, SLC2A5, SLC2A7, SLC38A2, SLC39A10,
SLC4A5, SLC9A3, SLF2, SMARCAL1, SND1, SPECC1L, SRGAP1, SRPK2, SRSF1, STX3, SYNPO2, TAF9B, TAP1, TBC1D22A, TESC, TFCP2, THUMPD2, TICAM2, TLDC2, TMA7, TMA7B, TMC1, TMED7, TMED7-TICAM2, TMEM132A,
TMEM161B, TMEM254, TNFRSF14, TNPO3, TNXA, TNXB, TOR1AIP2, TRAF3IP3, TRIM2, TRIP11, TTC21B, TTC28, TTC39C, UBAP1, UNC13B, VIM, WHR1, YY1AP1, ZBTB37, ZEB1, ZEB2, ZNF143, ZNF318, ZNF449, ZNF486,
ZNF506, ZNF679, ZNF722, ZNF735, ZNFX1
